Organism: Rattus norvegicus
Source: Gene Ontology annotations
Aspect: biological process
Evidence codes: IBA biological aspect of ancestor; IDA direct assay; ISO sequence orthology

Genes annotated directly (1):
- Crhbp (corticotropin releasing hormone binding protein): involved in, IDA (occurs in acidophil cell of pars distalis of adenohypophysis; has input UniProtKB:P01194) PMID:1846945; IBA; ISO

GO term: negative regulation of corticotropin secretion
Any process that stops, prevents, or reduces the frequency, rate or extent of the regulated release of corticotropic hormone from a cell.
Identifier: GO:0051460
Synonyms: down regulation of adrenocorticotropin secretion; down-regulation of adrenocorticotropin secretion; downregulation of adrenocorticotropin secretion; negative regulation of ACTH secretion; negative regulation of adrenocorticotropic hormone secretion; negative regulation of adrenocorticotropin secretion
Parent terms: is a negative regulation of multicellular organismal process; is a regulation of corticotropin secretion; is a negative regulation of peptide hormone secretion
Regulates: negatively regulates corticotropin secretion
